# GO0005267 potassium channel activity

Organism: Rattus norvegicus
Source: miEAA, miRWalk GO mature

microRNAs (1):
rno-miR-1-3p
